Organism: Homo sapiens
Source: GenCC gene-disease validity submissions

Genes (1):
- KDM5A (lysine demethylase 5A): limited (autosomal recessive, Ambry Genetics); strong (autosomal recessive, PanelApp Australia) PMID:21937992 PMID:33350388

Disease: El Hayek-Chahrour neurodevelopmental disorder
Identifier: MONDO:0970951
